# leukocyte migration involved in inflammatory response

Organism: Rattus norvegicus
Source: Gene Ontology annotations
Aspect: biological process
Evidence codes: IBA biological aspect of ancestor; IEA electronic annotation; IMP mutant phenotype; ISO sequence orthology; ISS sequence or structural similarity

The movement of a leukocyte within or between different tissues and organs of the body contributing to an inflammatory response.

Genes annotated directly (14):
- Adam8 (ADAM metallopeptidase domain 8): involved in, ISO
- Alox5 (arachidonate 5-lipoxygenase): involved in, ISS; ISO
- Aoc3 (amine oxidase, copper containing 3): involved in, IMP PMID:17993604
- C5 (complement C5): involved in, IMP PMID:10843715
- Ccl2 (C-C motif chemokine ligand 2): involved in, IMP PMID:8774140
- Ccr6 (C-C motif chemokine receptor 6): involved in, IEA; ISO
- Cx3cl1 (C-X3-C motif chemokine ligand 1): involved in, ISS; ISO
- Elane (elastase, neutrophil expressed): involved in, IMP PMID:20860667; IBA
- Fut7 (fucosyltransferase 7): involved in, ISS; ISO
- Itgb2 (integrin subunit beta 2): involved in, IMP PMID:10363598
- Rtn4 (reticulon 4): involved in, ISO
- S100a8 (S100 calcium binding protein A8): involved in, ISS; IBA; IEA; ISO
- S100a9 (S100 calcium binding protein A9): involved in, ISS; IBA; ISO
- Tbx21 (T-box transcription factor 21): involved in, IMP PMID:16626511

Genes annotated directly: acts upstream of or within, ISO (4):
Cd24 Cmtm4 Itgam Jam3

Further genes annotated to more specific terms (7):
Slamf8, Ninj1, Ptn, Lbp, Ffar2, Mdk, Slamf1

Identifier: GO:0002523
Parent terms: is a leukocyte migration; part of inflammatory response
Child terms with annotated genes: leukocyte chemotaxis involved in inflammatory response (8)
